# retrograde amnesia

Organism: Homo sapiens
Source: Alliance of Genome Resources disease annotations
Evidence codes: IEA electronic annotation

An amnestic disorder that involves a loss of one's pre-existing memories to conscious recollection.

Associated genes (1):
- PTGS2 (prostaglandin-endoperoxide synthase 2): implicated via orthology, IEA based on Ptgs2 (Rno)

Identifier: DOID:4543
Synonyms: Pre-Ictal Amnesia; pre-ictal amnesias; Pre Ictal Memory Loss; Pre-Ictal Memory Losses; Retrograde Amnesias; Retrograde Memory Loss
Parent terms: is a amnestic disorder
